Organism: Mus musculus
Source: MSigDB 2026.2.Mm, GO biological process

Members (15):
Actr5, Cul4b, Ddb1, Ddb2, E2f4, Ercc1, H2ac25, Ino80, Mc1r, Pold3, Rbl2, Sirt1, Trex1, Xpa, Xpc

Set: GOBP_UV_DAMAGE_EXCISION_REPAIR
UV-damage excision repair
Exact source: GO:0070914
